Organism: Homo sapiens
Source: miEAA, GO Annotations indirect mature

microRNAs (898):
hsa-miR-5695 hsa-miR-3934-5p hsa-miR-34c-3p hsa-miR-513c-5p hsa-miR-100-5p hsa-miR-29a-3p hsa-miR-3202 hsa-miR-515-5p hsa-miR-519a-3p hsa-miR-6824-3p hsa-miR-6781-3p hsa-miR-670-5p hsa-miR-6778-3p hsa-miR-298 hsa-miR-186-5p hsa-miR-183-5p hsa-miR-4698 hsa-miR-499b-5p hsa-miR-3646 hsa-miR-6828-5p hsa-miR-129-1-3p hsa-miR-329-3p hsa-miR-302b-5p hsa-miR-195-5p hsa-miR-525-3p
hsa-miR-27b-5p hsa-miR-6870-5p hsa-miR-758-5p hsa-miR-4524a-5p hsa-miR-218-5p hsa-miR-5787 hsa-miR-553 hsa-miR-6870-3p hsa-miR-3613-5p hsa-miR-4781-3p hsa-miR-204-5p hsa-miR-330-5p hsa-miR-7110-3p hsa-miR-548aq-5p hsa-miR-6510-5p hsa-miR-3679-5p hsa-miR-6756-5p hsa-miR-142-3p hsa-miR-548x-5p hsa-miR-503-3p hsa-miR-5688 hsa-miR-4766-3p hsa-miR-5584-5p hsa-miR-1193 hsa-miR-425-5p
hsa-miR-8071 hsa-miR-500b-5p hsa-miR-4760-3p hsa-miR-219a-2-3p hsa-miR-450b-5p hsa-miR-3672 hsa-miR-4508 hsa-miR-1302 hsa-miR-99b-3p hsa-miR-6726-5p hsa-miR-3157-5p hsa-miR-5590-5p hsa-miR-6507-3p hsa-miR-877-3p hsa-miR-639 hsa-miR-520a-5p hsa-miR-190a-3p hsa-miR-548b-3p hsa-miR-5572 hsa-miR-512-3p hsa-miR-6837-3p hsa-miR-3173-3p hsa-miR-4254 hsa-miR-520e-3p hsa-miR-507
hsa-miR-520h hsa-miR-1270 hsa-miR-374b-3p hsa-miR-548as-5p hsa-miR-1324 hsa-miR-619-5p hsa-miR-485-5p hsa-miR-1247-3p hsa-miR-548bb-5p hsa-miR-511-3p hsa-miR-466 hsa-let-7b-3p hsa-miR-544b hsa-miR-3152-5p hsa-miR-3150a-3p hsa-let-7a-2-3p hsa-miR-555 hsa-miR-650 hsa-miR-33a-3p hsa-miR-193b-3p hsa-miR-6884-5p hsa-miR-3678-3p hsa-miR-6846-5p hsa-miR-141-5p hsa-miR-503-5p
hsa-miR-23b-3p hsa-miR-185-5p hsa-miR-3978 hsa-miR-3117-5p hsa-miR-6790-3p hsa-miR-6507-5p hsa-miR-5001-3p hsa-miR-4475 hsa-miR-493-3p hsa-miR-548l hsa-miR-3606-3p hsa-miR-1827 hsa-miR-5186 hsa-miR-548ap-3p hsa-miR-939-5p hsa-miR-130b-3p hsa-miR-218-2-3p hsa-miR-944 hsa-miR-2113 hsa-miR-6836-3p hsa-miR-1262 hsa-miR-195-3p hsa-miR-582-5p hsa-miR-5089-5p hsa-miR-3065-3p
hsa-miR-4700-5p hsa-miR-197-5p hsa-miR-6501-3p hsa-miR-6741-5p hsa-miR-127-5p hsa-miR-6836-5p hsa-miR-6844 hsa-miR-132-3p hsa-miR-3176 hsa-miR-1184 hsa-miR-1538 hsa-miR-372-3p hsa-miR-6885-3p hsa-miR-412-3p hsa-miR-374a-3p hsa-miR-6814-5p hsa-miR-4530 hsa-miR-3916 hsa-miR-6795-5p hsa-miR-1296-5p hsa-miR-6856-5p hsa-miR-607 hsa-miR-5586-3p hsa-miR-6772-5p hsa-miR-196a-3p
hsa-miR-1293 hsa-miR-96-5p hsa-miR-3912-3p hsa-miR-6742-5p hsa-miR-148b-3p hsa-miR-6894-3p hsa-miR-4436b-3p hsa-miR-500a-3p hsa-miR-616-5p hsa-miR-4289 hsa-miR-6501-5p hsa-miR-7106-3p hsa-miR-383-3p hsa-miR-6847-3p hsa-miR-1228-5p hsa-miR-4683 hsa-miR-4483 hsa-miR-5683 hsa-miR-3613-3p hsa-miR-340-3p hsa-miR-548ac hsa-miR-152-3p hsa-miR-2276-5p hsa-miR-34c-5p hsa-miR-4305
hsa-let-7c-5p hsa-miR-181d-5p hsa-miR-216a-5p hsa-miR-16-2-3p hsa-miR-548c-3p hsa-miR-6885-5p hsa-miR-126-3p hsa-miR-7151-3p hsa-miR-99b-5p hsa-miR-5003-5p hsa-miR-4670-3p hsa-miR-2682-3p hsa-miR-200b-3p hsa-miR-520b-3p hsa-miR-548a-5p hsa-miR-6499-3p hsa-miR-5702 hsa-miR-106b-5p hsa-let-7a-3p hsa-miR-199a-5p hsa-miR-1323 hsa-miR-600 hsa-miR-1295a hsa-miR-7106-5p hsa-miR-3680-3p
hsa-miR-1307-3p hsa-miR-6727-5p hsa-miR-194-5p hsa-miR-6872-3p hsa-miR-409-3p hsa-miR-1233-5p hsa-miR-149-5p hsa-miR-103a-3p hsa-miR-4447 hsa-miR-4489 hsa-miR-524-5p hsa-miR-98-3p hsa-miR-6823-5p hsa-miR-3133 hsa-miR-92a-3p hsa-miR-30c-2-3p hsa-miR-140-5p hsa-miR-424-5p hsa-miR-6832-3p hsa-miR-3924 hsa-miR-6721-5p hsa-miR-3167 hsa-miR-6750-3p hsa-miR-8085 hsa-miR-362-5p
hsa-miR-326 hsa-miR-6873-5p hsa-miR-675-3p hsa-miR-6798-5p hsa-miR-6878-5p hsa-miR-328-5p hsa-miR-6883-5p hsa-miR-545-3p hsa-miR-505-3p hsa-miR-7705 hsa-miR-769-5p hsa-miR-765 hsa-miR-411-5p hsa-miR-8063 hsa-miR-4271 hsa-miR-6755-3p hsa-miR-4749-5p hsa-miR-99a-5p hsa-miR-5585-3p hsa-miR-625-3p hsa-miR-6857-5p hsa-miR-3163 hsa-miR-17-5p hsa-miR-2355-5p hsa-let-7f-1-3p
hsa-miR-8055 hsa-miR-1908-5p hsa-miR-6769b-5p hsa-miR-409-5p hsa-miR-324-5p hsa-miR-5681a hsa-miR-491-5p hsa-miR-557 hsa-miR-549a-3p hsa-miR-6770-5p hsa-miR-320a-3p hsa-miR-7111-5p hsa-miR-2467-5p hsa-miR-4525 hsa-miR-646 hsa-miR-5583-3p hsa-miR-9500 hsa-miR-432-3p hsa-miR-1185-5p hsa-miR-4477b hsa-miR-216a-3p hsa-miR-5007-3p hsa-miR-4753-5p hsa-miR-4300 hsa-miR-520c-3p
hsa-miR-7855-5p hsa-miR-5685 hsa-miR-4697-5p hsa-miR-4662a-5p hsa-miR-1266-3p hsa-miR-4434 hsa-miR-329-5p hsa-miR-4284 hsa-miR-6090 hsa-miR-6751-5p hsa-miR-6780b-5p hsa-miR-380-3p hsa-miR-487a-3p hsa-miR-1185-2-3p hsa-miR-1910-5p hsa-miR-6859-5p hsa-miR-5196-3p hsa-miR-1275 hsa-miR-455-5p hsa-miR-199a-3p hsa-miR-148a-3p hsa-miR-381-3p hsa-miR-1286 hsa-miR-1297 hsa-miR-630
hsa-miR-4731-3p hsa-miR-25-3p hsa-miR-17-3p hsa-miR-6892-5p hsa-miR-514b-5p hsa-miR-181a-5p hsa-miR-199b-5p hsa-miR-93-3p hsa-miR-550a-3p hsa-miR-382-3p hsa-miR-574-5p hsa-miR-197-3p hsa-miR-6072 hsa-miR-378a-5p hsa-miR-548ae-5p hsa-miR-149-3p hsa-miR-4320 hsa-miR-1303 hsa-miR-4328 hsa-miR-520g-3p hsa-miR-3149 hsa-miR-4652-5p hsa-miR-541-5p hsa-miR-627-3p hsa-miR-8065
hsa-miR-24-3p hsa-miR-30c-1-3p hsa-miR-513a-3p hsa-miR-3158-5p hsa-miR-1278 hsa-miR-1305 hsa-miR-150-5p hsa-miR-96-3p hsa-miR-4306 hsa-miR-4285 hsa-miR-3116 hsa-miR-3685 hsa-miR-3145-3p hsa-miR-4469 hsa-miR-760 hsa-miR-548w hsa-miR-519a-5p hsa-miR-214-5p hsa-miR-626 hsa-miR-130b-5p hsa-miR-6803-5p hsa-miR-6722-3p hsa-miR-520d-3p hsa-miR-2467-3p hsa-miR-3944-5p
hsa-miR-155-5p hsa-miR-642a-5p hsa-miR-4690-3p hsa-miR-4531 hsa-miR-4731-5p hsa-miR-4748 hsa-miR-6817-3p hsa-miR-193b-5p hsa-miR-1-3p hsa-miR-6763-5p hsa-miR-143-5p hsa-miR-548ay-5p hsa-miR-4701-5p hsa-miR-30d-5p hsa-miR-15b-5p hsa-miR-644a hsa-miR-548ar-5p hsa-miR-6811-3p hsa-miR-548aa hsa-miR-497-5p hsa-miR-548b-5p hsa-miR-3144-5p hsa-miR-605-5p hsa-miR-510-3p hsa-let-7g-3p
hsa-miR-3658 hsa-miR-573 hsa-miR-6805-5p hsa-miR-548bb-3p hsa-miR-373-3p hsa-miR-5004-3p hsa-miR-7-2-3p hsa-miR-1226-3p hsa-miR-1265 hsa-miR-30a-5p hsa-miR-3943 hsa-miR-550b-2-5p hsa-miR-4732-3p hsa-miR-6736-5p hsa-miR-1298-5p hsa-miR-518e-5p hsa-miR-7515 hsa-miR-3141 hsa-miR-6887-5p hsa-miR-6514-3p hsa-miR-339-5p hsa-miR-153-3p hsa-miR-4533 hsa-miR-4517 hsa-miR-5006-3p
hsa-miR-4728-5p hsa-miR-1255a hsa-miR-920 hsa-miR-323a-3p hsa-miR-190a-5p hsa-miR-302c-3p hsa-miR-19a-3p hsa-miR-6750-5p hsa-miR-7108-3p hsa-miR-4638-3p hsa-miR-4491 hsa-miR-181b-5p hsa-miR-6867-5p hsa-miR-138-1-3p hsa-miR-130a-3p hsa-miR-1206 hsa-miR-4793-5p hsa-miR-335-5p hsa-miR-145-5p hsa-miR-548au-5p hsa-miR-7856-5p hsa-miR-379-3p hsa-miR-3675-5p hsa-miR-6891-5p hsa-miR-6731-5p
hsa-miR-3666 hsa-miR-6891-3p hsa-miR-4455 hsa-miR-890 hsa-miR-186-3p hsa-miR-18a-5p hsa-miR-223-3p hsa-miR-7161-5p hsa-miR-6807-5p hsa-miR-4259 hsa-miR-4295 hsa-miR-331-3p hsa-miR-4757-5p hsa-miR-548ad-5p hsa-miR-6775-5p hsa-miR-378a-3p hsa-miR-3690 hsa-miR-206 hsa-miR-299-3p hsa-miR-6077 hsa-miR-942-3p hsa-miR-26b-5p hsa-miR-4735-3p hsa-miR-922 hsa-miR-212-3p
hsa-miR-548g-3p hsa-miR-6880-5p hsa-miR-3974 hsa-miR-3677-5p hsa-miR-372-5p hsa-miR-26a-1-3p hsa-miR-522-3p hsa-miR-1205 hsa-miR-30e-5p hsa-miR-6822-5p hsa-miR-2392 hsa-miR-1909-3p hsa-miR-4701-3p hsa-miR-7-5p hsa-miR-1244 hsa-miR-301a-3p hsa-miR-3151-5p hsa-miR-4661-3p hsa-miR-6764-3p hsa-miR-4286 hsa-miR-640 hsa-miR-548ak hsa-miR-523-5p hsa-miR-552-3p hsa-miR-142-5p
hsa-miR-7109-5p hsa-miR-6879-5p hsa-miR-15a-5p hsa-miR-128-3p hsa-miR-4632-3p hsa-miR-22-3p hsa-miR-6510-3p hsa-miR-7-1-3p hsa-miR-335-3p hsa-miR-548i hsa-miR-200c-5p hsa-miR-203a-3p hsa-miR-548d-3p hsa-miR-410-3p hsa-miR-1468-3p hsa-miR-301b-3p hsa-miR-124-5p hsa-miR-18a-3p hsa-miR-18b-5p hsa-miR-1228-3p hsa-miR-6810-5p hsa-miR-518c-5p hsa-miR-4657 hsa-miR-513a-5p hsa-miR-188-5p
hsa-miR-7151-5p hsa-miR-216b-5p hsa-miR-548ab hsa-miR-6753-5p hsa-miR-1238-5p hsa-miR-411-3p hsa-miR-182-5p hsa-miR-34b-3p hsa-let-7g-5p hsa-miR-144-5p hsa-miR-4283 hsa-miR-30e-3p hsa-miR-6876-5p hsa-miR-4486 hsa-miR-30c-5p hsa-miR-6738-3p hsa-miR-519b-3p hsa-miR-1277-5p hsa-miR-6835-5p hsa-miR-338-3p hsa-miR-5093 hsa-miR-4465 hsa-miR-1296-3p hsa-miR-4706 hsa-miR-656-3p
hsa-miR-3941 hsa-miR-125a-5p hsa-miR-423-5p hsa-miR-6778-5p hsa-miR-4524b-5p hsa-miR-5590-3p hsa-miR-6794-5p hsa-miR-4505 hsa-miR-30a-3p hsa-miR-548av-5p hsa-miR-5703 hsa-miR-4767 hsa-miR-4763-5p hsa-miR-9-5p hsa-miR-6769a-5p hsa-miR-107 hsa-miR-548n hsa-miR-874-3p hsa-miR-3175 hsa-miR-6743-5p hsa-miR-26a-5p hsa-miR-548ap-5p hsa-miR-4801 hsa-miR-1255b-5p hsa-miR-302a-3p
hsa-miR-8485 hsa-miR-3960 hsa-miR-1289 hsa-miR-6132 hsa-miR-361-5p hsa-miR-548t-3p hsa-miR-3184-5p hsa-miR-19b-3p hsa-miR-370-3p hsa-miR-876-5p hsa-miR-6760-3p hsa-miR-4298 hsa-let-7f-2-3p hsa-miR-302e hsa-miR-548e-5p hsa-miR-6889-5p hsa-miR-6796-5p hsa-miR-493-5p hsa-miR-4753-3p hsa-miR-106a-3p hsa-miR-200c-3p hsa-miR-5589-5p hsa-miR-490-5p hsa-miR-3908 hsa-miR-495-5p
hsa-miR-4433b-5p hsa-miR-550a-5p hsa-miR-548k hsa-miR-4699-5p hsa-miR-561-3p hsa-miR-7847-3p hsa-miR-4302 hsa-miR-21-5p hsa-miR-192-5p hsa-miR-6853-3p hsa-miR-675-5p hsa-miR-548y hsa-miR-1208 hsa-miR-27b-3p hsa-miR-200a-3p hsa-miR-4632-5p hsa-miR-6744-3p hsa-miR-544a hsa-miR-302b-3p hsa-miR-3162-3p hsa-miR-29b-3p hsa-miR-6838-5p hsa-miR-892c-5p hsa-miR-3191-3p hsa-miR-4477a
hsa-miR-595 hsa-let-7a-5p hsa-miR-3659 hsa-miR-4761-3p hsa-miR-637 hsa-miR-4777-5p hsa-miR-5580-3p hsa-miR-129-5p hsa-miR-205-5p hsa-miR-4467 hsa-miR-3681-3p hsa-miR-6833-5p hsa-miR-484 hsa-miR-519d-5p hsa-miR-4643 hsa-miR-620 hsa-miR-4516 hsa-miR-615-3p hsa-miR-1207-5p hsa-miR-369-3p hsa-miR-3616-5p hsa-miR-495-3p hsa-miR-6864-3p hsa-miR-889-3p hsa-miR-584-3p
hsa-miR-5591-5p hsa-miR-580-5p hsa-miR-652-3p hsa-miR-6785-5p hsa-miR-181a-3p hsa-let-7b-5p hsa-miR-4688 hsa-miR-4789-3p hsa-miR-30d-3p hsa-miR-4443 hsa-miR-548h-3p hsa-miR-483-5p hsa-miR-548am-5p hsa-miR-518f-5p hsa-miR-525-5p hsa-miR-519e-5p hsa-miR-574-3p hsa-miR-1343-5p hsa-miR-4481 hsa-miR-3679-3p hsa-miR-567 hsa-miR-550a-3-5p hsa-miR-29a-5p hsa-miR-370-5p hsa-miR-548av-3p
hsa-miR-5680 hsa-miR-196a-5p hsa-miR-4428 hsa-miR-520a-3p hsa-miR-431-5p hsa-miR-8064 hsa-miR-4781-5p hsa-miR-6847-5p hsa-miR-4656 hsa-miR-4745-5p hsa-miR-498-5p hsa-miR-363-5p hsa-miR-374b-5p hsa-miR-4684-5p hsa-miR-451b hsa-miR-6755-5p hsa-miR-3127-3p hsa-miR-5698 hsa-miR-3190-3p hsa-miR-6768-3p hsa-miR-147a hsa-miR-3177-5p hsa-miR-4495 hsa-miR-3619-5p hsa-miR-676-5p
hsa-miR-185-3p hsa-miR-223-5p hsa-miR-6083 hsa-miR-526a-5p hsa-miR-6827-5p hsa-miR-139-5p hsa-miR-548c-5p hsa-miR-125b-5p hsa-miR-548z hsa-miR-548o-5p hsa-miR-5011-5p hsa-miR-4725-3p hsa-miR-455-3p hsa-miR-450a-2-3p hsa-miR-2861 hsa-miR-3165 hsa-miR-224-5p hsa-miR-6866-3p hsa-miR-191-3p hsa-miR-4476 hsa-miR-2110 hsa-miR-7843-5p hsa-miR-4733-5p hsa-miR-486-5p hsa-miR-144-3p
hsa-miR-548j-5p hsa-miR-548at-5p hsa-miR-4641 hsa-miR-33a-5p hsa-miR-2115-3p hsa-miR-625-5p hsa-miR-8081 hsa-miR-27a-3p hsa-miR-296-3p hsa-miR-3121-3p hsa-miR-6892-3p hsa-miR-4464 hsa-miR-6766-5p hsa-miR-548m hsa-miR-4319 hsa-miR-4779 hsa-miR-578 hsa-miR-744-5p hsa-miR-571 hsa-miR-4703-3p hsa-miR-4433b-3p hsa-miR-3125 hsa-miR-302d-5p hsa-miR-125a-3p hsa-miR-671-5p
hsa-miR-362-3p hsa-miR-4644 hsa-miR-4488 hsa-miR-1200 hsa-miR-324-3p hsa-miR-4665-5p hsa-miR-4472 hsa-miR-3132 hsa-miR-302d-3p hsa-miR-6883-3p hsa-miR-6825-5p hsa-miR-4763-3p hsa-miR-548aw hsa-miR-224-3p hsa-miR-5692a hsa-miR-6884-3p hsa-miR-300 hsa-miR-346 hsa-miR-1229-5p hsa-miR-584-5p hsa-miR-4502 hsa-miR-3135a hsa-miR-548d-5p hsa-miR-4716-5p hsa-miR-624-3p
hsa-miR-1290 hsa-miR-4511 hsa-miR-6893-3p hsa-miR-6787-3p hsa-miR-4716-3p hsa-miR-5187-5p hsa-miR-4252 hsa-miR-1237-5p hsa-miR-98-5p hsa-miR-6848-5p hsa-miR-4758-5p hsa-miR-548as-3p hsa-miR-518d-5p hsa-miR-297 hsa-miR-3605-5p hsa-miR-194-3p hsa-miR-222-3p hsa-miR-4679 hsa-miR-548u hsa-miR-371a-5p hsa-miR-3973 hsa-miR-6871-5p hsa-miR-486-3p hsa-miR-1-5p hsa-miR-559
hsa-miR-5089-3p hsa-miR-6504-3p hsa-miR-506-3p hsa-miR-1267 hsa-miR-5195-3p hsa-miR-6826-3p hsa-miR-8054 hsa-miR-1185-1-3p hsa-miR-214-3p hsa-miR-519c-3p hsa-miR-3152-3p hsa-miR-3191-5p hsa-miR-5010-5p hsa-miR-522-5p hsa-miR-519b-5p hsa-miR-25-5p hsa-miR-221-3p hsa-miR-93-5p hsa-miR-296-5p hsa-miR-6079 hsa-miR-3911 hsa-miR-520c-5p hsa-miR-8072 hsa-miR-4677-3p hsa-miR-942-5p
hsa-miR-3529-3p hsa-miR-345-3p hsa-miR-4789-5p hsa-miR-4666a-3p hsa-miR-138-5p hsa-miR-6873-3p hsa-miR-548h-5p hsa-miR-588 hsa-miR-4694-3p hsa-miR-8087 hsa-miR-6777-5p hsa-miR-4446-5p hsa-miR-4722-5p hsa-miR-6716-5p hsa-miR-4648 hsa-miR-513c-3p hsa-miR-761 hsa-miR-153-5p hsa-miR-135a-5p hsa-miR-6821-3p hsa-miR-377-3p hsa-miR-6789-3p hsa-miR-7152-5p hsa-miR-215-5p hsa-miR-5692c
hsa-miR-505-5p hsa-miR-1246 hsa-miR-501-5p hsa-miR-181a-2-3p hsa-miR-519c-5p hsa-miR-6856-3p hsa-miR-340-5p hsa-miR-5002-5p hsa-miR-6745 hsa-miR-6876-3p hsa-miR-1271-3p hsa-miR-6869-5p hsa-miR-6756-3p hsa-miR-548f-5p hsa-miR-4745-3p hsa-miR-4324 hsa-miR-4795-5p hsa-let-7i-3p hsa-miR-454-3p hsa-miR-548g-5p hsa-miR-429 hsa-miR-146a-5p hsa-miR-6841-5p hsa-miR-4260 hsa-miR-6818-5p
hsa-miR-4282 hsa-miR-16-5p hsa-miR-3650 hsa-miR-3688-3p hsa-miR-520d-5p hsa-miR-873-5p hsa-miR-92a-1-5p hsa-miR-1178-3p hsa-miR-5090 hsa-miR-4755-5p hsa-miR-23a-3p hsa-miR-6506-5p hsa-miR-6788-5p hsa-miR-603 hsa-miR-4257 hsa-miR-764 hsa-miR-421 hsa-miR-154-3p hsa-miR-3611 hsa-miR-3674 hsa-miR-101-3p hsa-miR-33b-5p hsa-miR-192-3p hsa-miR-634 hsa-miR-4732-5p
hsa-miR-4724-5p hsa-miR-524-3p hsa-miR-548aj-5p hsa-miR-137-3p hsa-miR-375-3p hsa-miR-6747-3p hsa-miR-6832-5p hsa-miR-30b-5p hsa-miR-937-5p hsa-miR-374a-5p hsa-miR-1283 hsa-miR-3675-3p hsa-miR-124-3p hsa-miR-4723-5p hsa-miR-6798-3p hsa-miR-3612 hsa-miR-6758-5p hsa-miR-6774-5p hsa-miR-10a-5p hsa-miR-5692b hsa-miR-6735-5p hsa-miR-497-3p hsa-miR-5697

microRNA set: tau protein binding (GO:0048156)
